# ACUGUUG

Organism: Gallus gallus
Source: miEAA, miRBase Seed family mature

microRNAs (1):
gga-miR-7448-3p
